Organism: Macaca mulatta
Source: Gene Ontology annotations
Aspect: biological process
Evidence codes: IBA biological aspect of ancestor; IEA electronic annotation

Genes annotated directly: involved in, IBA (9):
- CDX1 (caudal type homeobox 1)
- CDX2 (caudal type homeobox 2)
- CDX4 (caudal type homeobox 4)
- MEIS1 (Meis homeobox 1)
- MEIS2 (Meis homeobox 2)
- MEIS3 (Meis homeobox 3)
- OOEP (oocyte expressed protein)
- RIPPLY1 (ripply transcriptional repressor 1)
- RIPPLY3 (ripply transcriptional repressor 3)

Genes annotated directly: involved in, IEA (4):
ERBB4, DOP1B, SMAD2, ZIC3

Further genes annotated to more specific terms (21):
- CHRD (chordin)
- COBL (cordon-bleu WH2 repeat protein)
- FZD5 (frizzled class receptor 5)
- MESP1 (mesoderm posterior bHLH transcription factor 1)
- MESP2 (mesoderm posterior bHLH transcription factor 2)
- NEUROG1 (neurogenin 1)
- NRP2 (neuropilin 2)
- PTCH1 (patched 1)
- SEMA3F (semaphorin 3F)
- SMAD6 (SMAD family member 6)
- TASOR (transcription activation suppressor)
- TBX3 (T-box transcription factor 3)
- TDRD1 (tudor domain containing 1)
- TDRD5 (tudor domain containing 5)
- TDRD6 (tudor domain containing 6)
- TDRD7 (tudor domain containing 7)
- TDRKH (tudor and KH domain containing)
- TIFAB (TIFA inhibitor)
- WNT1 (Wnt family member 1)
- WNT5A (Wnt family member 5A)
- WNT7A (Wnt family member 7A)

GO term: embryonic pattern specification
The process that results in the patterns of cell differentiation that will arise in an embryo.
Identifier: GO:0009880
Parent terms: is a pattern specification process; part of embryo development
Child terms with annotated genes: embryonic axis specification (20); somite specification (1); blastoderm segmentation (13)
